Organism: Bos taurus
Source: Gene Ontology annotations
Aspect: biological process
Evidence codes: IEA electronic annotation; ISS sequence or structural similarity

Genes annotated directly (2):
- EIF2S1 (eukaryotic translation initiation factor 2 subunit alpha): involved in, ISS
- PPP1R15A (protein phosphatase 1 regulatory subunit 15A): involved in, IEA

Further genes annotated to more specific terms (2):
DNAJC3, IMPACT

GO term: regulation of translational initiation in response to stress
Any process that modulates the frequency, rate or extent of translation initiation, as a result of a stimulus indicating the organism is under stress.
Identifier: GO:0043558
Synonyms: regulation of translation initiation in response to stress
Parent terms: is a regulation of translational initiation; is a regulation of translation in response to stress
Child terms with annotated genes: regulation of translation initiation in response to endoplasmic reticulum stress (1); regulation of cytoplasmic translational initiation in response to stress (1)
